MSL1 (Saccharomyces cerevisiae): relations recorded in curated interaction databases

MSL1 interacts with AAR2 (IntAct) [PMID 16429126]; BUD31 (IntAct) [PMID 16429126]; CCR4 (BioGRID) [PMID 29158339]; CDC40 (IntAct) [PMID 16429126]; CNA1 (BioGRID) [PMID 9207794]; CWC22 (IntAct) [PMID 16429126]; ECM2 (IntAct) [PMID 16429126]; ISY1 (IntAct) [PMID 16429126]; LSM1 (IntAct) [PMID 16429126]; LSM2 (IntAct) [PMID 16429126]; LSM4 (IntAct) [PMID 16429126]; LSM5 (IntAct) [PMID 16429126]; LSM6 (IntAct) [PMID 16429126]; LSM7 (IntAct) [PMID 16429126]; NRD1 (IntAct) [PMID 16429126]; PAB1 (IntAct) [PMID 16429126]; PAN2 (IntAct) [PMID 16429126]; PRP19 (IntAct/BioGRID) [PMID 11804584, 11884590, 16429126]; RMD1 (BioGRID) [PMID 9207794]; SEN1 (IntAct) [PMID 16429126]; SRP54 (BioGRID) [PMID 21765803]; SSA1 (IntAct) [PMID 19536198]; TAF4 (BioGRID) [PMID 12052880]; TRA1 (BioGRID) [PMID 9207794]; XRN1 (IntAct) [PMID 16429126].
MSL1 is in a complex with BUD13 (IntAct) [PMID 11804584, 14681455, 19941820, 22762203, 23742842]; BUD31 (IntAct) [PMID 14681455, 23742842]; CDC40 (IntAct) [PMID 14681455, 23742842]; CWC15 (IntAct) [PMID 14681455, 23742842]; CWC22 (IntAct) [PMID 14681455, 23742842]; CWC25 (IntAct) [PMID 14681455, 23742842]; CWC27 (IntAct) [PMID 14681455, 23742842]; ECM2 (IntAct) [PMID 14681455, 23742842]; ISY1 (IntAct) [PMID 14681455, 23742842]; PRP19 (IntAct) [PMID 14681455, 23742842]; SLU7 (IntAct) [PMID 14681455, 23742842]; SPP2 (IntAct) [PMID 14681455, 23742842]; SYF2 (IntAct) [PMID 14681455, 23742842].